Organism: Mus musculus
Source: TransmiR v3, ChIP-seq

Level 1: binding at a predicted promoter (165):
mmu-mir-5135, mmu-mir-1224, mmu-mir-3065, mmu-mir-6374, mmu-mir-6922, mmu-mir-12193, mmu-mir-300, mmu-mir-1945, mmu-mir-215, mmu-mir-5620, mmu-mir-124-3, mmu-mir-1970b, mmu-mir-21a, mmu-mir-706, mmu-mir-6896, mmu-mir-8105, mmu-mir-12201, mmu-mir-1931, mmu-mir-5615-1, mmu-mir-6997, mmu-mir-1905, mmu-mir-12180, mmu-mir-3960, mmu-mir-7083, mmu-mir-22,
mmu-mir-12186, mmu-mir-3086, mmu-mir-6386, mmu-mir-3473c, mmu-mir-330, mmu-mir-1190, mmu-mir-6361, mmu-mir-7229, mmu-mir-3059, mmu-mir-7237, mmu-mir-6414, mmu-mir-9718, mmu-mir-8114, mmu-mir-12194, mmu-mir-342, mmu-mir-133c, mmu-mir-7006, mmu-mir-7117, mmu-mir-695, mmu-mir-762, mmu-mir-1936, mmu-mir-9768, mmu-mir-7666, mmu-mir-331, mmu-mir-12187,
mmu-mir-7688, mmu-mir-5136, mmu-mir-191, mmu-mir-7077, mmu-mir-7060, mmu-mir-5103, mmu-mir-1902, mmu-mir-2861, mmu-mir-1893, mmu-mir-6398, mmu-mir-7001, mmu-mir-1932, mmu-mir-187, mmu-mir-1946b, mmu-mir-6930, mmu-mir-6352, mmu-mir-376c, mmu-mir-760, mmu-mir-6934, mmu-mir-16-1, mmu-mir-92b, mmu-mir-7038, mmu-mir-1970c, mmu-mir-6899, mmu-mir-6937,
mmu-mir-15a, mmu-mir-3089, mmu-mir-7012, mmu-mir-5624, mmu-mir-497b, mmu-mir-145b, mmu-mir-139, mmu-mir-5104b, mmu-mir-21c, mmu-mir-6941, mmu-mir-759, mmu-mir-6948, mmu-mir-483, mmu-mir-6391, mmu-mir-12191, mmu-mir-6929, mmu-mir-3061, mmu-mir-1231, mmu-mir-681, mmu-mir-702, mmu-mir-3067, mmu-mir-12184, mmu-mir-9-3, mmu-mir-12185, mmu-mir-6546,
mmu-mir-32, mmu-mir-7211, mmu-mir-6962, mmu-mir-6921, mmu-mir-146b, mmu-mir-12188, mmu-mir-7049, mmu-mir-5112, mmu-mir-5616, mmu-mir-6376, mmu-mir-376b, mmu-mir-654, mmu-mir-7078, mmu-mir-7214, mmu-mir-7055, mmu-mir-12192, mmu-mir-3083, mmu-mir-1927, mmu-mir-130c, mmu-mir-1941, mmu-mir-6926, mmu-mir-7073, mmu-mir-6917, mmu-mir-125b-2, mmu-mir-153,
mmu-mir-1968, mmu-mir-194-1, mmu-mir-6362, mmu-mir-6370, mmu-mir-1933, mmu-mir-7044, mmu-mir-1942, mmu-mir-7689, mmu-mir-1901, mmu-mir-1199, mmu-mir-7115, mmu-mir-12197, mmu-mir-12202, mmu-mir-7004, mmu-let-7i, mmu-mir-7653, mmu-mir-8109, mmu-mir-204, mmu-mir-3109, mmu-mir-7227, mmu-mir-670, mmu-mir-7685, mmu-mir-138-2, mmu-mir-5113, mmu-mir-7057,
mmu-mir-376a, mmu-mir-7065, mmu-mir-6910, mmu-mir-700, mmu-mir-7687, mmu-mir-6407, mmu-mir-7005, mmu-mir-5627, mmu-mir-5119, mmu-mir-7235, mmu-mir-425, mmu-mir-129-2, mmu-mir-667, mmu-mir-128-1, mmu-mir-688

Level 2: binding at a promoter supported by high-throughput data (275):
mmu-let-7e, mmu-let-7g, mmu-mir-103-1, mmu-mir-103-2, mmu-mir-106b, mmu-mir-107, mmu-mir-1192, mmu-mir-125a, mmu-mir-1291, mmu-mir-1306, mmu-mir-148b, mmu-mir-149, mmu-mir-151, mmu-mir-181a-1, mmu-mir-181b-1, mmu-mir-1839, mmu-mir-1843b, mmu-mir-186, mmu-mir-1896, mmu-mir-1929, mmu-mir-1930, mmu-mir-1934, mmu-mir-193a, mmu-mir-1947, mmu-mir-1950,
mmu-mir-1951, mmu-mir-1955, mmu-mir-1958, mmu-mir-1960, mmu-mir-1964, mmu-mir-1967, mmu-mir-1981, mmu-mir-207, mmu-mir-210, mmu-mir-219b, mmu-mir-25, mmu-mir-26b, mmu-mir-29b-2, mmu-mir-29c, mmu-mir-301a, mmu-mir-3057, mmu-mir-3058, mmu-mir-3062, mmu-mir-3064, mmu-mir-3066, mmu-mir-3068, mmu-mir-3075, mmu-mir-3076, mmu-mir-3077, mmu-mir-3081,
mmu-mir-3084-1, mmu-mir-3084-2, mmu-mir-3087, mmu-mir-3091, mmu-mir-3092, mmu-mir-3094, mmu-mir-3095, mmu-mir-30a, mmu-mir-30c-1, mmu-mir-30c-2, mmu-mir-30e, mmu-mir-3101, mmu-mir-3103, mmu-mir-320, mmu-mir-324, mmu-mir-326, mmu-mir-339, mmu-mir-343, mmu-mir-344-1, mmu-mir-344-2, mmu-mir-344b, mmu-mir-344c, mmu-mir-344d-1, mmu-mir-344d-2, mmu-mir-344d-3,
mmu-mir-344e, mmu-mir-344g, mmu-mir-344h-1, mmu-mir-344h-2, mmu-mir-345, mmu-mir-3473d, mmu-mir-3473e, mmu-mir-3473g, mmu-mir-3535, mmu-mir-3569, mmu-mir-3618, mmu-mir-375, mmu-mir-378a, mmu-mir-383, mmu-mir-423, mmu-mir-491, mmu-mir-5046, mmu-mir-5098, mmu-mir-5100, mmu-mir-5101, mmu-mir-5106, mmu-mir-5114, mmu-mir-5116, mmu-mir-5121, mmu-mir-5122,
mmu-mir-5124a, mmu-mir-5125, mmu-mir-5128, mmu-mir-5130, mmu-mir-5131, mmu-mir-5133, mmu-mir-5134, mmu-mir-5617, mmu-mir-5618, mmu-mir-5619, mmu-mir-5621, mmu-mir-5622, mmu-mir-5623, mmu-mir-568, mmu-mir-5709, mmu-mir-5710, mmu-mir-6345, mmu-mir-6359, mmu-mir-6371, mmu-mir-6387, mmu-mir-6392, mmu-mir-6402, mmu-mir-6418, mmu-mir-6516, mmu-mir-652,
mmu-mir-6538, mmu-mir-6539, mmu-mir-6541, mmu-mir-664, mmu-mir-671, mmu-mir-678, mmu-mir-684-1, mmu-mir-686, mmu-mir-6897, mmu-mir-6898, mmu-mir-690, mmu-mir-6900, mmu-mir-6901, mmu-mir-6902, mmu-mir-6904, mmu-mir-6905, mmu-mir-6907, mmu-mir-6908, mmu-mir-6911, mmu-mir-6912, mmu-mir-6913, mmu-mir-6914, mmu-mir-6915, mmu-mir-6916, mmu-mir-692-1,
mmu-mir-6920, mmu-mir-6925, mmu-mir-6928, mmu-mir-693, mmu-mir-6931, mmu-mir-6933, mmu-mir-6936, mmu-mir-6938, mmu-mir-6946, mmu-mir-6947, mmu-mir-6951, mmu-mir-6952, mmu-mir-6953, mmu-mir-6954, mmu-mir-6955, mmu-mir-6958, mmu-mir-6959, mmu-mir-6960, mmu-mir-6964, mmu-mir-6965, mmu-mir-6966, mmu-mir-6967-1, mmu-mir-6967-2, mmu-mir-697, mmu-mir-6970,
mmu-mir-6971, mmu-mir-6975, mmu-mir-6979, mmu-mir-698, mmu-mir-6984, mmu-mir-6986, mmu-mir-6987, mmu-mir-6988, mmu-mir-6992, mmu-mir-6996, mmu-mir-6998, mmu-mir-6999, mmu-mir-7000, mmu-mir-7002, mmu-mir-7003, mmu-mir-7008, mmu-mir-7009, mmu-mir-7013, mmu-mir-7015, mmu-mir-7016, mmu-mir-7017, mmu-mir-7019, mmu-mir-7020, mmu-mir-7021, mmu-mir-7024,
mmu-mir-7026, mmu-mir-7027, mmu-mir-7028, mmu-mir-7029, mmu-mir-7032, mmu-mir-7033, mmu-mir-7036a, mmu-mir-7036b, mmu-mir-7037, mmu-mir-7039, mmu-mir-704, mmu-mir-7041, mmu-mir-7042, mmu-mir-7046, mmu-mir-7051, mmu-mir-7052, mmu-mir-7053, mmu-mir-7054, mmu-mir-7061, mmu-mir-7063, mmu-mir-7064, mmu-mir-7067, mmu-mir-7068, mmu-mir-7069, mmu-mir-707,
mmu-mir-7071, mmu-mir-7075, mmu-mir-7079, mmu-mir-7081, mmu-mir-7082, mmu-mir-7084, mmu-mir-7089, mmu-mir-709, mmu-mir-7090, mmu-mir-7118, mmu-mir-7119, mmu-mir-719, mmu-mir-721, mmu-mir-7219, mmu-mir-744, mmu-mir-761, mmu-mir-7646, mmu-mir-7647, mmu-mir-7648, mmu-mir-7650, mmu-mir-7652, mmu-mir-7654, mmu-mir-7655, mmu-mir-7658, mmu-mir-7661,
mmu-mir-7662, mmu-mir-7663, mmu-mir-7665, mmu-mir-7668, mmu-mir-7670, mmu-mir-7672, mmu-mir-7674, mmu-mir-7675, mmu-mir-7677, mmu-mir-7682, mmu-mir-7b, mmu-mir-8092, mmu-mir-8093, mmu-mir-8094, mmu-mir-8095, mmu-mir-8097, mmu-mir-8098, mmu-mir-8103, mmu-mir-8104, mmu-mir-8108, mmu-mir-8118, mmu-mir-872, mmu-mir-874, mmu-mir-93, mmu-mir-99b

Transcription factor: Insm1 (insulinoma-associated 1)
